microRNA set: RNA polymerase III general transcription initiation factor binding (GO:0001025)
Species: Homo sapiens
Database: miEAA, GO Annotations indirect mature

microRNAs (71):
- hsa-miR-5006-5p
- hsa-miR-1307-3p
- hsa-miR-3934-5p
- hsa-miR-580-5p
- hsa-miR-548i
- hsa-miR-5006-3p
- hsa-miR-6131
- hsa-miR-4780
- hsa-miR-448
- hsa-miR-501-3p
- hsa-miR-764
- hsa-miR-4638-5p
- hsa-miR-204-5p
- hsa-miR-548j-5p
- hsa-miR-623
- hsa-miR-548ad-5p
- hsa-miR-142-5p
- hsa-miR-6765-3p
- hsa-miR-3622a-3p
- hsa-miR-1234-3p
- hsa-miR-559
- hsa-miR-548aq-5p
- hsa-miR-4446-5p
- hsa-miR-5587-5p
- hsa-miR-548ak
- hsa-miR-3194-5p
- hsa-miR-548b-5p
- hsa-miR-4755-5p
- hsa-miR-125a-3p
- hsa-miR-1202
- hsa-miR-548d-5p
- hsa-miR-500a-3p
- hsa-miR-378a-5p
- hsa-miR-6790-3p
- hsa-miR-5692a
- hsa-miR-548a-5p
- hsa-miR-548w
- hsa-miR-548ar-5p
- hsa-miR-6780b-3p
- hsa-miR-4662a-3p
- hsa-miR-5003-3p
- hsa-miR-548au-5p
- hsa-miR-548bb-5p
- hsa-miR-4719
- hsa-miR-8054
- hsa-miR-548h-5p
- hsa-miR-548l
- hsa-miR-548av-5p
- hsa-miR-548ae-5p
- hsa-miR-640
- hsa-miR-211-5p
- hsa-miR-3972
- hsa-miR-548ay-5p
- hsa-miR-7107-5p
- hsa-miR-548k
- hsa-miR-95-5p
- hsa-miR-6804-3p
- hsa-miR-502-3p
- hsa-miR-3622b-3p
- hsa-miR-548ab
- hsa-miR-153-3p
- hsa-miR-548o-5p
- hsa-miR-548ap-5p
- hsa-miR-5590-3p
- hsa-miR-548c-5p
- hsa-miR-548am-5p
- hsa-miR-548y
- hsa-miR-6821-3p
- hsa-miR-548as-5p
- hsa-miR-1915-5p
- hsa-miR-193b-3p
